# LS411N-large intestine

Organism: Homo sapiens
Source: Enrichr library Achilles fitness
Set type: genes whose shRNA knockdown changes the fitness of a cancer cell line more than in other lines
Resource: http://www.broadinstitute.org/achilles

Fitness increased (128):
PKHD1, KRT6A, RUVBL1, CNNM4, SMC1A, DLX1, TMX3, GVINP1, NPEPPS, DDX6, MRPL37, ZNF569, TULP3, SRRM1, NUP58, PIP5K1C, RNF167, RBM8A, ADCY3, RASSF2, ADAMTSL4, PKN1, SLC25A18, COPZ1, PPP4C,
PSMA4, LEP, NUP205, ZNF560, SPNS1, ESRRA, WWOX, CIB2, ENPP3, RNF34, FOXB1, LIPE, HBA1, SLC30A8, CCT6A, PRAG1, PPT1, PCDH15, OR5M1, CYP2B6, TPO, PFN1, GGPS1, ULBP1, BCLAF3,
MED9, PKD2L2, COG2, CDX4, UGP2, CCNL1, FAU, DDX19B, ST7, COPE, RAPH1, WBP11, B4GALT7, PAFAH1B1, CLSTN2, RAX2, PRG3, POLR2A, KLRC3, CBR1, CHD1, PSMA2, IRF8, E4F1, EFCAB3,
CDH7, TRPV3, TCOF1, B3GAT3, FBXL20, PCSK9, PTGR2, SLC16A14, TNFAIP8, HBA2, ZNF610, PZP, POLDIP3, ARCN1, GTPBP4, SLC4A9, CCL26, ADPRHL1, DCX, PRDM7, CARD14, POLE, FGF3, DMRT3, ODC1,
MTM1, GFOD2, CHD2, CASP5, RAB28, GPX4, KPNA3, SLC25A12, CHST12, SEC23A, MED28, PSMD11, BST1, ECEL1, EGFR, EPHA4, CXCL1, TWIST1, PSMA3, ETV6, POM121C, HRK, AP3M2, ARG1, TNP1,
GTF2A1L, THOC6, UBE2D3

Fitness decreased (61):
MC3R, PLXNA3, GCH1, RDH10, CYP2C9, BCL2L1, OR2G2, FAS, ZNF792, SLC7A1, COX8A, CAB39, ZNF420, ACAT1, MRGPRF, FCGR2C, RNF149, NUP107, MCTP1, HMOX2, KAT7, CTNNB1, BTAF1, APC, DHPS,
BMPR2, RPP40, HMGN1, NIFK, SRSF1, OR1S2, USP40, MAP7D1, GLUL, RNF40, LIMK2, KLF15, RAB22A, PTGR3, PDE6B, ACO1, BRAF, TARDBP, CDK13, SLC37A2, UCK1, NUDT9, PCDHB4, POLG2, FUBP1,
TLR4, WNK1, PRKX, EXOC2, FRAT1, MITF, GPR141, NUCB1, NUP98, MBIP, ATP2B1
